microRNA set: GO0031402 sodium ion binding
Species: Homo sapiens
Database: miEAA, miRWalk GO mature

microRNAs (9):
- hsa-miR-92a-3p
- hsa-miR-760
- hsa-miR-744-5p
- hsa-miR-193b-3p
- hsa-miR-16-5p
- hsa-miR-24-3p
- hsa-miR-335-5p
- hsa-miR-484
- hsa-miR-26b-5p
